# facultative heterochromatin formation

Organism: Sus scrofa
Source: Gene Ontology annotations
Aspect: biological process
Evidence codes: IEA electronic annotation

The compaction of chromatin into a conformation that is refractory to transcription but that can be converted to euchromatin and allow transcription in specific contexts. These can be temporal (e.g., developmental states or specific cell-cycle stages), spatial (e.g., nuclear localization changes from the center to the periphery or vice versa due to exogenous factors/signals), or parental/heritable (e.g., monoallelic gene expression). In metazoa, this involves the methylation of histone H3K27, and in certain cases methylation of H3K9. On the other hand, in unicellular eukaryotes, only methylation of H3K9 is involved and H3K27 is not methylated.

Genes annotated directly (2):
- JARID2 (jumonji and AT-rich interaction domain containing 2): involved in, IEA
- SUZ12 (SUZ12 polycomb repressive complex 2 subunit): involved in, IEA

Further genes annotated to more specific terms (4):
RRP8, SMARCA5, SIRT2, BEND3

Identifier: GO:0140718
Synonyms: facultative heterochromatin assembly; fHC assembly
Parent terms: is a heterochromatin formation
Child terms with annotated genes: rDNA heterochromatin formation (4)
